Disease: Fetomaternal alloimmune thrombocytopenia 2
Species: Homo sapiens
Database: Rat Genome Database disease ontology annotations
Description: A fetomaternal alloimmune thrombocytopenia caused by the destruction of platelets in the fetus or newborn by maternal alloantibodies directed against paternally-inherited variants in platelet glycoprotein IIb (GPIIb) encoded by the ITGA2B gene on chromosome 17q21.
Identifier: DOID:9009372
Synonyms: FMAIT2
Parent terms: is a Neonatal Alloimmune Thrombocytopenia
Evidence codes: IAGP association of genotype and phenotype

Genes annotated directly (1):
- ITGA2B (integrin subunit alpha 2b): IAGP from ClinVar; IAGP from OMIM
